Structure: nervous system (part 3 of 4)
Species: Mus musculus
Database: Alliance of Genome Resources curated wild-type expression
Identifier: EMAPA:16469
Parent terms: is a organ system
Child terms with annotated genes: central nervous system (11999); peripheral nervous system (4650); tail nervous system (176); cranial nerve (1591); neural crest (217); nerve (1771); ganglion (4559); neuroendocrine gland (13); glymphatic system (1)
Aspect: anatomical structure
Further genes annotated only to more specific terms: 9858

Genes expressed here, continued:
- Lhx1 (LIM homeobox protein 1): (TS22, RNA in situ) PMID:14681479
- Lhx2: (TS22, RNA in situ) PMID:14681479
- Lhx3: (TS22, RNA in situ) PMID:14681479
- Lhx4: (TS22, RNA in situ) PMID:14681479
- Lhx5: (TS22, RNA in situ) PMID:14681479
- Lhx6: (TS22, RNA in situ) PMID:14681479
- Lhx8: (TS22, RNA in situ) PMID:14681479
- Lhx9: (TS22, RNA in situ) PMID:14681479; (TS17, RNA in situ) PMID:9880598
- Lig1: (TS22, RNA in situ) PMID:14681479
- Lipa: (TS22, RNA in situ) PMID:14681479
- Lipg: (TS22, RNA in situ) PMID:14681479
- Lix1: (TS22, RNA in situ) PMID:14681479
- Llgl1: (TS22, RNA in situ) PMID:14681479
- Lmo1: (TS22, RNA in situ) PMID:22988430; (TS22, RNA in situ) PMID:14681479
- Lmo2: (TS22, RNA in situ) PMID:14681479
- Lmx1a: (TS22, RNA in situ) PMID:14681479
- Lmx1b: (TS22, RNA in situ) PMID:14681479
- Lox: (TS22, RNA in situ) PMID:14681479
- Lpcat3: (TS22, RNA in situ) PMID:14681479
- Lpcat4: (TS22, RNA in situ) PMID:14681479
- Lpgat1: (TS22, RNA in situ) PMID:14681479
- Lpl (lipoprotein lipase): (TS22, RNA in situ) PMID:14681479
- Lrig1: (TS22, RNA in situ) PMID:14681479
- Lrp5: (TS22, RNA in situ) PMID:14681479
- Lrp6: (TS22, RNA in situ) PMID:14681479
- Lrrc3: (TS22, RNA in situ) PMID:14681479
- Lsamp: (TS22, RNA in situ) PMID:14681479
- Lss: (TS22, RNA in situ) PMID:14681479
- Lta4h: (TS22, RNA in situ) PMID:14681479
- Lynx1: (TS22, RNA in situ) PMID:14681479
- Lypla2: (TS22, RNA in situ) PMID:14681479
- Lztr1: (TS22, RNA in situ) PMID:14681479
- Maco1: (TS25, RNA in situ) PMID:15255972; (TS20, RNA in situ) PMID:15255972; 1 more
- Macroh2a1: (TS22, RNA in situ) PMID:14681479
- Mafb: (TS22, RNA in situ) PMID:14681479
- Mafg: (TS22, RNA in situ) PMID:14681479
- Maged1: (TS23, RNA in situ) PMID:21267068
- Mageh1: (TS22, RNA in situ) PMID:14681479
- Magi2: (TS19, RNA in situ) PMID:14529612; (TS20, RNA in situ) PMID:14529612
- Man1a: (TS22, RNA in situ) PMID:14681479
- Man1a2 (mannosidase, alpha, class 1A, member 2): (TS22, RNA in situ) PMID:14681479
- Man2b1: (TS22, RNA in situ) PMID:14681479
- Man2b2: (TS22, RNA in situ) PMID:14681479
- Manba: (TS22, RNA in situ) PMID:14681479
- Mansc1: (TS22, RNA in situ) PMID:14681479
- Maoa: (TS22, RNA in situ) PMID:14681479
- Maob: (TS22, RNA in situ) PMID:14681479
- Map2: (TS24, RNA in situ) PMID:15226823
- Map2k1: (TS22, RNA in situ) PMID:14681479
- Map2k2: (TS22, RNA in situ) PMID:14681479
- Map2k3: (TS22, RNA in situ) PMID:14681479
- Map2k4: (TS22, RNA in situ) PMID:14681479
- Map2k6: (TS22, RNA in situ) PMID:14681479
- Map3k12: (TS22, RNA in situ) PMID:14681479
- Map3k14: (TS22, RNA in situ) PMID:14681479
- Map3k2: (TS22, RNA in situ) PMID:14681479
- Map3k5: (TS22, RNA in situ) PMID:14681479
- Map3k7cl: (TS22, RNA in situ) PMID:14681479
- Map4k3: (TS22, RNA in situ) PMID:14681479
- Mapk1: (TS22, RNA in situ) PMID:14681479
- Mapk10 (mitogen-activated protein kinase 10): (TS17, RNA in situ) PMID:10230788; (TS22, immunohistochemistry) PMID:10230788
- Mapk3: (TS22, RNA in situ) PMID:14681479
- Mapk6: (TS22, RNA in situ) PMID:14681479
- Mapk8: (TS17, RNA in situ) PMID:10230788
- Mapk8ip2: (TS22, RNA in situ) PMID:14681479
- Mapk8ip3: (TS24, immunohistochemistry) PMID:11274738; (TS23, immunohistochemistry) PMID:11274738; 4 more
- Mapk9: (TS17, RNA in situ) PMID:10230788
- Mapkbp1: (TS22, RNA in situ) PMID:14681479
- Marcksl1: (TS22, RNA in situ) PMID:14681479
- Mars1: (TS22, RNA in situ) PMID:14681479
- Mast1: (TS24, RNA in situ) PMID:15226823
- Mat1a: (TS22, RNA in situ) PMID:14681479
- Mat2b: (TS22, RNA in situ) PMID:14681479
- Mau2: (TS22, RNA in situ) PMID:14681479
- Maz: (TS22, RNA in situ) PMID:14681479
- Mboat1 (membrane bound O-acyltransferase domain containing 1): (TS22, RNA in situ) PMID:14681479
- Mboat2: (TS22, RNA in situ) PMID:14681479
- Mboat7: (TS22, RNA in situ) PMID:14681479
- Mc4r: (TS22, RNA in situ) PMID:14681479
- Mccc1: (TS22, RNA in situ) PMID:14681479
- Mcee: (TS22, RNA in situ) PMID:14681479
- Mcl1: (TS16, western) PMID:33959612
- Mcm5: (TS22, RNA in situ) PMID:14681479
- Mcm7: (TS22, RNA in situ) PMID:14681479
- Mdh1: (TS22, RNA in situ) PMID:14681479
- Mdh2 (malate dehydrogenase 2, NAD (mitochondrial)): (TS22, RNA in situ) PMID:14681479
- Mdk: (TS22, RNA in situ) PMID:14681479
- Me1: (TS22, RNA in situ) PMID:14681479
- Me2: (TS22, RNA in situ) PMID:14681479
- Me3: (TS22, RNA in situ) PMID:14681479
- Mecom: (TS22, RNA in situ) PMID:14681479
- Mecp2: (TS22, RNA in situ) PMID:14681479
- Med14: (TS22, RNA in situ) PMID:14681479
- Med28: (TS24, RNA in situ) PMID:15226823
- Mef2c: (TS22, RNA in situ) PMID:14681479
- Meis2: (TS22, RNA in situ) PMID:14681479
- Melk: (TS22, RNA in situ) PMID:14681479
- Memo1: (TS22, RNA in situ) PMID:14681479
- Meox1: (TS19, RNA in situ) PMID:8565855
- Mettl2: (TS22, RNA in situ) PMID:14681479
- Mettl6: (TS22, RNA in situ) PMID:14681479
- Mettl8: (TS23, RNA in situ) PMID:21267068
- Mfng: (TS22, RNA in situ) PMID:14681479
- Mgat2: (TS22, RNA in situ) PMID:14681479
- Mgat3: (TS22, RNA in situ) PMID:14681479
- Mgat4a: (TS22, RNA in situ) PMID:14681479
- Mgat4b: (TS22, RNA in situ) PMID:14681479
- Mgat5: (TS22, RNA in situ) PMID:14681479
- Mgat5b: (TS14, RNA in situ) PMID:22715095; (TS21, RNA in situ) PMID:22715095; 1 more
- Mgll: (TS22, RNA in situ) PMID:14681479
- Mgp: (TS22, RNA in situ) PMID:14681479
- Mgst1: (TS22, RNA in situ) PMID:14681479
- Mgst3: (TS22, RNA in situ) PMID:14681479
- Mia3: (TS22, RNA in situ) PMID:14681479
- Mib1: (TS15, RNA in situ) PMID:16061358
- Mid2 (midline 2): (TS22, RNA in situ) PMID:14681479
- Mif: (TS22, RNA in situ) PMID:14681479
- Minpp1: (TS22, RNA in situ) PMID:14681479
- Mir124a-1: (TS23, RNA in situ) PMID:21267068
- Mir124a-2: (TS23, RNA in situ) PMID:21267068
- Mir124a-3: (TS23, RNA in situ) PMID:21267068
- Mir9-2hg (Mir9-2 host gene): (TS22, RNA in situ) PMID:14681479
- Mirg: (TS23, RNA in situ) PMID:22033866
- Mis18a: (TS22, RNA in situ) PMID:14681479
- Mki67: (TS22, RNA in situ) PMID:14681479
- Mknk1: (TS22, RNA in situ) PMID:14681479
- Mlxipl: (TS22, RNA in situ) PMID:14681479
- Mlycd: (TS22, RNA in situ) PMID:14681479
- Mmp15: (TS22, RNA in situ) PMID:14681479
- Mmp28 (matrix metallopeptidase 28 (epilysin)): (TS22, immunohistochemistry) PMID:17823957
- Mmp9: (TS19, RNA in situ) PMID:8563023; (TS21, RNA in situ) PMID:8563023
- Mogs: (TS22, RNA in situ) PMID:14681479
- Msmo1: (TS22, RNA in situ) PMID:14681479
- Msn: (TS23, RNA in situ) PMID:21267068
- Msra: (TS22, RNA in situ) PMID:14681479
- Msto1: (TS22, RNA in situ) PMID:14681479
- mt-Atp6: (TS22, RNA in situ) PMID:14681479
- mt-Co3: (TS22, RNA in situ) PMID:14681479
- Mtap: (TS22, RNA in situ) PMID:14681479
- Mtcl3: (TS22, RNA in situ) PMID:14681479
- Mtf2: (TS22, RNA in situ) PMID:14681479
- Mthfd1 (methylenetetrahydrofolate dehydrogenase (NADP+ dependent), methenyltetrahydrofolate cyclohydrolase, formyltetrahydrofolate synthase): (TS22, RNA in situ) PMID:14681479
- Mthfd1l: (TS22, RNA in situ) PMID:14681479
- Mthfd2: (TS22, RNA in situ) PMID:14681479
- Mthfr: (TS22, RNA in situ) PMID:14681479
- Mthfs: (TS22, RNA in situ) PMID:14681479
- Mthfsl: (TS22, RNA in situ) PMID:14681479
- Mtmr1: (TS22, RNA in situ) PMID:14681479
- Mtmr3: (TS22, RNA in situ) PMID:14681479; (TS23, RNA in situ) PMID:21267068
- Mtmr6: (TS22, RNA in situ) PMID:14681479
- Mtmr7: (TS22, RNA in situ) PMID:14681479
- Mtpn (myotrophin): (TS22, RNA in situ) PMID:14681479
- Mtr: (TS22, RNA in situ) PMID:14681479
- Mupc: (TS22, RNA in situ) PMID:14681479
- Mvk (mevalonate kinase): (TS22, RNA in situ) PMID:14681479
- Mxd1: (TS22, RNA in situ) PMID:14681479
- Myb: (TS22, RNA in situ) PMID:14681479
- Mybbp1a: (TS22, RNA in situ) PMID:14681479
- Mybl1: (TS22, RNA in situ) PMID:14681479
- Myh10: (TS23, RNA in situ) PMID:21267068
- Mylip: (TS22, RNA in situ) PMID:14681479
- Myod1: (TS22, RNA in situ) PMID:14681479
- Naa50: (TS22, RNA in situ) PMID:14681479
- Nadsyn1: (TS22, RNA in situ) PMID:14681479
- Naga (N-acetyl galactosaminidase, alpha): (TS22, RNA in situ) PMID:14681479
- Nagk: (TS22, RNA in situ) PMID:14681479
- Nampt: (TS22, RNA in situ) PMID:14681479
- Nars1: (TS22, RNA in situ) PMID:14681479
- Nav1: (TS17, RNA in situ) PMID:15797708
- Nbn: (TS15, RNA in situ) PMID:10915761
- Ncam1: (TS19, RNA in situ) PMID:8330525
- Ncam2: (TS22, RNA in situ) PMID:14681479
- Ncf1: (TS22, RNA in situ) PMID:14681479
- Ncoa1: (TS21, RNA in situ) PMID:9708794
- Ncoa6 (nuclear receptor coactivator 6): (TS22, RNA in situ) PMID:14681479
- Ncor1: (TS22, RNA in situ) PMID:14681479
- Ndel1: (TS22, RNA in situ) PMID:14681479
- Ndn: (TS22, RNA in situ) PMID:14681479
- Ndrg2: (TS22, RNA in situ) PMID:22988430; (TS22, RNA in situ) PMID:14681479
- Ndrg4: (TS23, RNA in situ) PMID:22988430
- Ndst1: (TS22, RNA in situ) PMID:14681479
- Ndst3: (TS22, RNA in situ) PMID:14681479
- Ndst4: (TS22, RNA in situ) PMID:14681479
- Ndufa1: (TS22, RNA in situ) PMID:14681479
- Ndufa10: (TS22, RNA in situ) PMID:14681479
- Ndufa12: (TS22, RNA in situ) PMID:14681479
- Ndufa13: (TS22, RNA in situ) PMID:14681479
- Ndufa2: (TS22, RNA in situ) PMID:14681479
- Ndufa5: (TS22, RNA in situ) PMID:14681479
- Ndufa6: (TS22, RNA in situ) PMID:14681479
- Ndufa7: (TS22, RNA in situ) PMID:14681479
- Ndufa8: (TS22, RNA in situ) PMID:14681479
- Ndufa9: (TS22, RNA in situ) PMID:14681479
- Ndufab1: (TS22, RNA in situ) PMID:14681479
- Ndufb10 (NADH:ubiquinone oxidoreductase subunit B10): (TS22, RNA in situ) PMID:14681479
- Ndufb2: (TS22, RNA in situ) PMID:14681479
- Ndufb3: (TS22, RNA in situ) PMID:14681479
- Ndufb6: (TS22, RNA in situ) PMID:14681479
- Ndufb7: (TS22, RNA in situ) PMID:14681479
- Ndufb8: (TS22, RNA in situ) PMID:14681479
- Ndufb9: (TS22, RNA in situ) PMID:14681479
- Ndufc2: (TS22, RNA in situ) PMID:14681479
- Ndufs1: (TS22, RNA in situ) PMID:14681479
- Ndufs2: (TS22, RNA in situ) PMID:14681479
- Ndufs3: (TS22, RNA in situ) PMID:14681479
- Ndufs4: (TS22, RNA in situ) PMID:14681479
- Ndufs5: (TS22, RNA in situ) PMID:14681479
- Ndufv1: (TS22, RNA in situ) PMID:14681479
- Ndufv2: (TS22, RNA in situ) PMID:14681479
- Ndufv3: (TS22, RNA in situ) PMID:14681479
- Nedd4: (TS23, RNA in situ) PMID:21267068
- Nefm: (TS16, immunohistochemistry) PMID:16530751; (TS15, immunohistochemistry) PMID:14966286; 12 more
- Negr1: (TS22, RNA in situ) PMID:14681479
- Nek6 (NIMA (never in mitosis gene a)-related expressed kinase 6): (TS22, RNA in situ) PMID:14681479
- Nek7 (NIMA (never in mitosis gene a)-related expressed kinase 7): (TS22, RNA in situ) PMID:14681479
- Neo1: (TS22, RNA in situ) PMID:14681479; (TS22, immunohistochemistry) PMID:16552762
- Nes: (TS21, immunohistochemistry) PMID:10656767; (TS17, immunohistochemistry) PMID:23451271
- Neurod1: (TS22, RNA in situ) PMID:14681479
- Neurod4: (TS22, RNA in situ) PMID:14681479
- Neurod6 (neurogenic differentiation 6): (TS22, RNA in situ) PMID:14681479; (TS23, RNA in situ) PMID:7744035
- Neurog1: (TS22, RNA in situ) PMID:14681479
- Neurog2: (TS22, RNA in situ) PMID:14681479
- Neurog3: (TS22, RNA in situ) PMID:14681479
- Nf1: (TS16, immunohistochemistry) PMID:8314000; (TS18, immunohistochemistry) PMID:8314000; 1 more
- Nf2: (TS22, RNA in situ) PMID:14681479
- Nfe2l2: (TS22, RNA in situ) PMID:14681479
- Nfia: (TS22, RNA in situ) PMID:14681479
- Nfib (nuclear factor I/B): (TS22, RNA in situ) PMID:14681479
- Nfix: (TS22, RNA in situ) PMID:14681479
- Nfkb1: (TS22, RNA in situ) PMID:14681479
- Nfrkb (nuclear factor related to kappa B binding protein): (TS22, RNA in situ) PMID:14681479
- Nfs1: (TS22, RNA in situ) PMID:14681479
- Nfyb: (TS22, RNA in situ) PMID:14681479
- Ngfr (nerve growth factor receptor (TNFR superfamily, member 16)): (TS22, RNA in situ) PMID:14681479
- Nipbl: (TS22, RNA in situ) PMID:14681479
- Nkain4: (TS22, RNA in situ) PMID:14681479
- Nkx2-1: (TS17, RNA in situ) PMID:18832070; (TS22, RNA in situ) PMID:14681479
- Nkx2-2: (TS17, RNA in situ) PMID:18832070
- Nkx2-4: (TS22, RNA in situ) PMID:14681479
- Nkx2-5 (NK2 homeobox 5): (TS22, RNA in situ) PMID:14681479
- Nkx3-2: (TS22, RNA in situ) PMID:14681479
- Nme1: (TS22, RNA in situ) PMID:14681479; (TS21, RNA in situ) PMID:16082520
- Nme2: (TS22, RNA in situ) PMID:14681479
- Nme3: (TS22, RNA in situ) PMID:14681479; (TS21, RNA in situ) PMID:16082520
- Nme6: (TS22, RNA in situ) PMID:14681479
- Nme7: (TS22, RNA in situ) PMID:14681479
- Nmnat2: (TS22, RNA in situ) PMID:14681479
- Nmrk1: (TS22, RNA in situ) PMID:14681479
- Nnt: (TS22, RNA in situ) PMID:14681479
- Nos1: (TS22, RNA in situ) PMID:14681479
- Nos3: (TS22, RNA in situ) PMID:14681479
- Notch3: (TS22, RNA in situ) PMID:14681479
- Nova1: (TS28, RNA in situ) PMID:16602821
- Nova2: (TS19, RNA in situ) PMID:16602821
- Npdc1: (TS24, RNA in situ) PMID:15226823
- Npepps: (TS22, RNA in situ) PMID:14681479
- Npl: (TS22, RNA in situ) PMID:14681479
- Npr2: (TS22, RNA in situ) PMID:14681479
- Nr0b1: (TS22, RNA in situ) PMID:14681479
- Nr1d2: (TS22, RNA in situ) PMID:14681479
- Nr2e1: (TS22, RNA in situ) PMID:14681479
- Nr2f2 (nuclear receptor subfamily 2, group F, member 2): (TS22, RNA in situ) PMID:14681479
- Nr2f6: (TS22, RNA in situ) PMID:14681479
- Nr4a2: (TS22, RNA in situ) PMID:14681479
- Nr5a1: (TS22, RNA in situ) PMID:14681479
- Nr5a2: (TS22, RNA in situ) PMID:14681479
- Nr6a1: (TS24, RNA in situ) PMID:15226823
- Nrcam: (TS22, RNA in situ) PMID:14681479
- Nrep: (TS28, RNA in situ) PMID:16602821
- Nrg1: (TS14, RNA in situ) PMID:8302832
- Nrg3: (TS21, RNA in situ) PMID:9275162; (TS21, immunohistochemistry) PMID:16140987
- Nrip1 (nuclear receptor interacting protein 1): (TS22, RNA in situ) PMID:14681479
- Nrk: (TS22, RNA in situ) PMID:14681479
- Nrtn: (TS22, RNA in situ) PMID:14681479
- Nsd2: (TS22, RNA in situ) PMID:14681479; (TS17, RNA in situ) PMID:9618163
- Nsdhl: (TS22, RNA in situ) PMID:14681479
- Nsf: (TS22, RNA in situ) PMID:14681479
- Nt5c1a: (TS22, RNA in situ) PMID:14681479
- Nt5c2: (TS22, RNA in situ) PMID:14681479
- Nt5c3: (TS22, RNA in situ) PMID:14681479
- Nt5m: (TS22, RNA in situ) PMID:14681479
- Ntan1: (TS22, RNA in situ) PMID:14681479
- Ntf3: (TS22, RNA in situ) PMID:14681479
- Ntm: (TS22, RNA in situ) PMID:14681479
- Ntrk1: (TS17, RNA in situ) PMID:18848646
- Ntrk2: (TS22, RNA in situ) PMID:14681479
- Ntrk3: (TS22, RNA in situ) PMID:14681479; (TS15, RNA in situ) PMID:8223273; 1 more
- Nudc: (TS22, RNA in situ) PMID:14681479
- Nudt2: (TS22, RNA in situ) PMID:14681479
- Nudt21: (TS22, RNA in situ) PMID:14681479
- Nudt5: (TS22, RNA in situ) PMID:14681479
- Nudt9: (TS22, RNA in situ) PMID:14681479
- Nuf2 (NUF2, NDC80 kinetochore complex component): (TS22, RNA in situ) PMID:14681479
- Numbl: (TS20, RNA in situ) PMID:9169836
- Nup133: (TS15, knock-in reporter) PMID:18539113
- Nup214: (TS15, immunohistochemistry) PMID:18539113
- Nup50: (TS15, immunohistochemistry) PMID:18539113
- Nup98: (TS15, immunohistochemistry) PMID:18539113
- Nutf2: (TS23, RNA in situ) PMID:21267068
- Nxn: (TS23, RNA in situ) PMID:21267068
- Oat (ornithine aminotransferase): (TS22, RNA in situ) PMID:14681479
- Ocln: (TS22, RNA in situ) PMID:14681479
- Odc1: (TS22, RNA in situ) PMID:14681479
- Ogdh: (TS22, RNA in situ) PMID:14681479
- Ogt: (TS22, RNA in situ) PMID:14681479
- Onecut1: (TS14, RNA in situ) PMID:9441665
- Onecut3: (TS22, RNA in situ) PMID:14681479
- Ooep: (TS22, RNA in situ) PMID:14681479
- Optn: (TS22, RNA in situ) PMID:14681479
- Os9: (TS22, RNA in situ) PMID:14681479
- Ostm1: (TS23, RNA in situ) PMID:12627228; (TS20, RNA in situ) PMID:12627228
- Otp: (TS22, RNA in situ) PMID:14681479
- Otx1 (orthodenticle homeobox 1): (TS22, RNA in situ) PMID:14681479
- Otx2: (TS22, RNA in situ) PMID:14681479
- Oxsm: (TS22, RNA in situ) PMID:14681479
- P3h4 (prolyl 3-hydroxylase family member 4 (non-enzymatic)): (TS22, RNA in situ) PMID:14681479
- P4ha1: (TS22, RNA in situ) PMID:14681479
- P4ha3: (TS22, RNA in situ) PMID:14681479
- P4hb: (TS22, RNA in situ) PMID:14681479
- Pafah1b1: (TS22, RNA in situ) PMID:14681479
- Pafah1b2: (TS22, RNA in situ) PMID:14681479
- Pafah1b3: (TS22, RNA in situ) PMID:14681479
- Pafah2: (TS22, RNA in situ) PMID:14681479
- Paics: (TS22, RNA in situ) PMID:14681479
- Pak1: (TS22, RNA in situ) PMID:14681479
- Pak4: (TS22, RNA in situ) PMID:14681479
- Pank1: (TS22, RNA in situ) PMID:14681479
- Pank3: (TS22, RNA in situ) PMID:14681479
- Pank4: (TS22, RNA in situ) PMID:14681479
- Papola: (TS22, RNA in situ) PMID:14681479
- Pappa2: (TS22, RNA in situ) PMID:14681479
- Papss1: (TS22, RNA in situ) PMID:14681479
- Papss2 (3'-phosphoadenosine 5'-phosphosulfate synthase 2): (TS22, RNA in situ) PMID:14681479
- Parva: (TS22, RNA in situ) PMID:14681479
- Parvb: (TS22, RNA in situ) PMID:14681479
- Patz1: (TS22, RNA in situ) PMID:14681479
- Pax2: (TS22, RNA in situ) PMID:14681479
- Pax3: (TS20, RNA in situ) PMID:9256352
- Pax6: (TS22, RNA in situ) PMID:14681479
- Pax7: (TS20, RNA in situ) PMID:9256352; (TS22, RNA in situ) PMID:14681479
- Paxbp1: (TS22, RNA in situ) PMID:14681479
- Pbk: (TS22, RNA in situ) PMID:14681479
- Pcbp3: (TS22, RNA in situ) PMID:14681479; (TS14, RNA in situ) PMID:12466855
- Pcca (propionyl-Coenzyme A carboxylase, alpha polypeptide): (TS22, RNA in situ) PMID:14681479
- Pcdh17: (TS22, RNA in situ) PMID:14681479
- Pcdh9 (protocadherin 9): (TS22, RNA in situ) PMID:14681479; (TS19, RNA in situ) PMID:16602821
- Pcdha: (TS22, RNA in situ) PMID:14681479
- Pcdhg: (TS22, RNA in situ) PMID:14681479
- Pcdhga9 (protocadherin gamma subfamily A, 9): (TS23, RNA in situ) PMID:21267068
- Pcgf1: (TS19, RNA in situ) PMID:11287196; (TS21, RNA in situ) PMID:11287196
- Pck2: (TS22, RNA in situ) PMID:14681479
- Pcp4: (TS22, RNA in situ) PMID:14681479
- Pcsk1: (TS22, RNA in situ) PMID:14681479
- Pcsk1n: (TS22, RNA in situ) PMID:14681479
- Pcx: (TS22, RNA in situ) PMID:14681479
- Pcyox1: (TS22, RNA in situ) PMID:14681479
- Pcyt1a (phosphate cytidylyltransferase 1, choline, alpha isoform): (TS22, RNA in situ) PMID:14681479
- Pcyt1b: (TS22, RNA in situ) PMID:14681479
- Pcyt2: (TS22, RNA in situ) PMID:14681479
- Pde10a: (TS22, RNA in situ) PMID:14681479
- Pde11a: (TS22, RNA in situ) PMID:14681479
- Pde1a: (TS22, RNA in situ) PMID:14681479
- Pde1b: (TS22, RNA in situ) PMID:14681479
- Pde1c: (TS22, RNA in situ) PMID:14681479
- Pde2a: (TS22, RNA in situ) PMID:14681479
- Pde3a: (TS22, RNA in situ) PMID:14681479
- Pde3b: (TS22, RNA in situ) PMID:14681479
- Pde4a: (TS22, RNA in situ) PMID:14681479
- Pde4b: (TS22, RNA in situ) PMID:14681479
- Pde4d: (TS22, RNA in situ) PMID:14681479
- Pde4dip: (TS22, RNA in situ) PMID:14681479
- Pde5a: (TS22, RNA in situ) PMID:14681479
- Pde6d: (TS22, RNA in situ) PMID:14681479
- Pde7a (phosphodiesterase 7A): (TS22, RNA in situ) PMID:14681479
- Pde7b: (TS22, RNA in situ) PMID:14681479
- Pde8a: (TS22, RNA in situ) PMID:14681479
- Pde8b (phosphodiesterase 8B): (TS22, RNA in situ) PMID:14681479
- Pde9a: (TS22, RNA in situ) PMID:14681479
- Pdgfra: (TS22, RNA in situ) PMID:14681479
- Pdha1: (TS22, RNA in situ) PMID:14681479; (TS15, immunohistochemistry) PMID:7510589
- Pdha2: (TS22, RNA in situ) PMID:14681479
- Pdhb: (TS22, RNA in situ) PMID:14681479
- Pdhx: (TS22, RNA in situ) PMID:14681479
- Pdk1 (pyruvate dehydrogenase kinase, isoenzyme 1): (TS22, RNA in situ) PMID:14681479
- Pdk3: (TS22, RNA in situ) PMID:14681479
- Pds5a: (TS22, RNA in situ) PMID:14681479
- Pds5b: (TS22, RNA in situ) PMID:14681479
- Pdxk: (TS22, RNA in situ) PMID:14681479
- Pdxp: (TS22, RNA in situ) PMID:14681479
- Peg10: (TS22, RNA in situ) PMID:15716091
- Penk (preproenkephalin): (TS22, RNA in situ) PMID:14681479
- Per2: (TS22, RNA in situ) PMID:14681479
- Pex14 (peroxisomal biogenesis factor 14): (TS22, RNA in situ) PMID:14681479
- Pfas: (TS22, RNA in situ) PMID:14681479
- Pfkfb2: (TS22, RNA in situ) PMID:14681479
- Pfkfb3: (TS22, RNA in situ) PMID:14681479
- Pfkfb4: (TS22, RNA in situ) PMID:14681479
- Pfkl: (TS22, RNA in situ) PMID:14681479; (TS22, RNA in situ) PMID:17626619
- Pfkm: (TS22, RNA in situ) PMID:14681479; (TS22, RNA in situ) PMID:17626619
- Pfkp: (TS22, RNA in situ) PMID:14681479
- Pfn1: (TS17, knock-in reporter) PMID:17049405
- Pgam1: (TS22, RNA in situ) PMID:14681479
- Pgam2: (TS22, RNA in situ) PMID:14681479
- Pgghg: (TS22, RNA in situ) PMID:14681479
- Pgk1: (TS22, RNA in situ) PMID:14681479
- Pglyrp3: (TS22, RNA in situ) PMID:14681479
- Pgm2: (TS22, RNA in situ) PMID:14681479
- Pgm2l1: (TS22, RNA in situ) PMID:14681479
- Pgrmc1: (TS22, RNA in situ) PMID:14681479
- Pgs1: (TS22, RNA in situ) PMID:14681479
- Phb2: (TS22, RNA in situ) PMID:14681479
- Phc1: (TS22, RNA in situ) PMID:14681479
- Phf2: (TS22, RNA in situ) PMID:14681479
- Phgdh: (TS22, RNA in situ) PMID:14681479
- Phox2a: (TS22, RNA in situ) PMID:14681479
- Phox2b: (TS22, RNA in situ) PMID:14681479
- Phpt1: (TS22, RNA in situ) PMID:14681479
- Phyh: (TS22, RNA in situ) PMID:14681479
- Pi4k2a: (TS22, RNA in situ) PMID:14681479
- Pi4ka (phosphatidylinositol 4-kinase alpha): (TS22, RNA in situ) PMID:14681479
- Pigc: (TS22, RNA in situ) PMID:14681479
- Pigf: (TS22, RNA in situ) PMID:14681479
- Pigk: (TS22, RNA in situ) PMID:14681479
- Pigo: (TS22, RNA in situ) PMID:14681479
- Pigp: (TS22, RNA in situ) PMID:14681479
- Pigq: (TS22, RNA in situ) PMID:14681479
- Pigs: (TS22, RNA in situ) PMID:14681479
- Pigv: (TS22, RNA in situ) PMID:14681479
- Pik3c2b: (TS22, RNA in situ) PMID:14681479
- Pik3ca: (TS22, RNA in situ) PMID:14681479
- Pik3cd: (TS22, RNA in situ) PMID:14681479
- Pik3r1: (TS22, RNA in situ) PMID:14681479
- Pik3r3: (TS22, RNA in situ) PMID:14681479
- Pink1: (TS22, RNA in situ) PMID:14681479
- Pip4k2a: (TS22, RNA in situ) PMID:14681479
- Pip4k2b: (TS22, RNA in situ) PMID:14681479
- Pip5k1a: (TS22, RNA in situ) PMID:14681479
- Pip5k1c: (TS22, RNA in situ) PMID:14681479
- Pip5kl1 (phosphatidylinositol-4-phosphate 5-kinase-like 1): (TS22, RNA in situ) PMID:14681479
- Pipox: (TS22, RNA in situ) PMID:14681479
- Pisd: (TS22, RNA in situ) PMID:14681479
- Pitx1: (TS22, RNA in situ) PMID:14681479
- Pitx2: (TS22, RNA in situ) PMID:14681479
- Pitx3: (TS22, RNA in situ) PMID:14681479
- Pkia: (TS22, RNA in situ) PMID:14681479
- Pklr (pyruvate kinase liver and red blood cell): (TS22, RNA in situ) PMID:14681479
- Pkm: (TS22, RNA in situ) PMID:14681479
- Pkn1: (TS19, knock-in reporter) PMID:28875501
- Pla2g10: (TS22, RNA in situ) PMID:14681479
- Pla2g12a: (TS22, RNA in situ) PMID:14681479
- Pla2g15: (TS22, RNA in situ) PMID:14681479
- Pla2g2e: (TS22, RNA in situ) PMID:14681479
- Pla2g2f: (TS22, RNA in situ) PMID:14681479
- Pla2g3: (TS22, RNA in situ) PMID:14681479
- Pla2g4a: (TS22, RNA in situ) PMID:14681479
- Pla2g4b: (TS22, RNA in situ) PMID:14681479
- Pla2g4e: (TS22, RNA in situ) PMID:14681479
- Pla2g5: (TS22, RNA in situ) PMID:14681479
- Pla2g7: (TS22, RNA in situ) PMID:14681479
- Plcb1: (TS22, RNA in situ) PMID:14681479
- Plcb3: (TS22, RNA in situ) PMID:14681479
- Plcb4: (TS22, RNA in situ) PMID:14681479
- Plcd1: (TS22, RNA in situ) PMID:14681479
- Plcd3: (TS22, RNA in situ) PMID:14681479
- Plcd4: (TS22, RNA in situ) PMID:14681479
- Plce1: (TS22, RNA in situ) PMID:14681479
- Plcg1: (TS22, RNA in situ) PMID:14681479
- Plcg2: (TS22, RNA in situ) PMID:14681479
- Plch1: (TS22, RNA in situ) PMID:14681479
- Plch2: (TS22, RNA in situ) PMID:14681479
- Plcl1: (TS22, RNA in situ) PMID:14681479
- Plcl2: (TS22, RNA in situ) PMID:14681479
- Plcxd2: (TS22, RNA in situ) PMID:14681479
- Plcz1: (TS22, RNA in situ) PMID:14681479
- Pld1: (TS22, RNA in situ) PMID:14681479
- Pld2: (TS22, RNA in situ) PMID:14681479
- Pld3: (TS22, RNA in situ) PMID:14681479
- Plk1 (polo like kinase 1): (TS22, RNA in situ) PMID:14681479
- Plk2 (polo like kinase 2): (TS22, RNA in situ) PMID:14681479
- Pln: (TS22, RNA in situ) PMID:14681479
- Plod1: (TS22, RNA in situ) PMID:14681479
- Plod2: (TS22, RNA in situ) PMID:14681479
- Plod3: (TS22, RNA in situ) PMID:14681479
- Plp1: (TS22, RNA in situ) PMID:14681479
- Plpp1: (TS22, RNA in situ) PMID:14681479
- Plpp3: (TS14, knock-in reporter) PMID:19123136; (TS22, RNA in situ) PMID:14681479
- Plxna3: (TS22, RNA in situ) PMID:14681479
- Plxnb1: (TS22, RNA in situ) PMID:14681479
- Plxnb2: (TS22, RNA in situ) PMID:14681479
- Plxnc1 (plexin C1): (TS22, RNA in situ) PMID:14681479
- Pmch: (TS22, RNA in situ) PMID:14681479
- Pmel: (TS22, RNA in situ) PMID:14681479
- Pmm1: (TS22, RNA in situ) PMID:14681479
- Pmm2: (TS22, RNA in situ) PMID:14681479
- Pnck: (TS22, RNA in situ) PMID:14681479
- Pnliprp1: (TS22, RNA in situ) PMID:14681479
- Pnn: (TS15, immunohistochemistry) PMID:16427813; (TS17, immunohistochemistry) PMID:16427813; 1 more
- Pnp: (TS22, RNA in situ) PMID:14681479
- Pnpo: (TS22, RNA in situ) PMID:14681479
- Pnrc1: (TS22, RNA in situ) PMID:14681479
- Podxl: (TS22, RNA in situ) PMID:14681479
- Pofut2: (TS22, RNA in situ) PMID:14681479
- Pola2: (TS22, RNA in situ) PMID:14681479
- Pold1: (TS22, RNA in situ) PMID:14681479
- Pold3: (TS22, RNA in situ) PMID:14681479
- Pole: (TS22, RNA in situ) PMID:14681479
- Pole2: (TS22, RNA in situ) PMID:14681479
- Pole3 (polymerase (DNA directed), epsilon 3 (p17 subunit)): (TS22, RNA in situ) PMID:14681479
- Pole4: (TS22, RNA in situ) PMID:14681479
- Polr1a: (TS22, RNA in situ) PMID:14681479
- Polr1b: (TS22, RNA in situ) PMID:14681479
- Polr1c: (TS22, RNA in situ) PMID:14681479
- Polr1d: (TS22, RNA in situ) PMID:14681479
- Polr1e: (TS22, RNA in situ) PMID:14681479
- Polr2a (polymerase (RNA) II (DNA directed) polypeptide A): (TS22, RNA in situ) PMID:14681479; (TS24, RNA in situ) PMID:15226823
- Polr2b: (TS22, RNA in situ) PMID:14681479
- Polr2d: (TS22, RNA in situ) PMID:14681479
- Polr2e: (TS22, RNA in situ) PMID:14681479
- Polr2f: (TS22, RNA in situ) PMID:14681479
- Polr2g: (TS22, RNA in situ) PMID:14681479
- Polr2h: (TS22, RNA in situ) PMID:14681479
- Polr2i: (TS22, RNA in situ) PMID:14681479
- Polr2j (polymerase (RNA) II (DNA directed) polypeptide J): (TS22, RNA in situ) PMID:14681479
- Polr2l: (TS22, RNA in situ) PMID:14681479
- Polr3d: (TS22, RNA in situ) PMID:14681479
- Polr3e (polymerase (RNA) III (DNA directed) polypeptide E): (TS22, RNA in situ) PMID:14681479
- Polr3f: (TS22, RNA in situ) PMID:14681479
- Polr3gl (polymerase (RNA) III (DNA directed) polypeptide G like): (TS22, RNA in situ) PMID:14681479
- Polr3h: (TS22, RNA in situ) PMID:14681479
- Polr3k: (TS22, RNA in situ) PMID:14681479
- Pomc: (TS22, RNA in situ) PMID:14681479
- Pomgnt1: (TS22, RNA in situ) PMID:14681479
- Pomt2: (TS22, RNA in situ) PMID:14681479
- Por (cytochrome p450 oxidoreductase): (TS22, RNA in situ) PMID:14681479
- Pou3f1: (TS22, RNA in situ) PMID:14681479
- Pou3f2: (TS22, RNA in situ) PMID:14681479
- Pou3f3: (TS22, RNA in situ) PMID:14681479
- Pou3f4 (POU domain, class 3, transcription factor 4): (TS22, RNA in situ) PMID:14681479
- Ppa1: (TS22, RNA in situ) PMID:14681479
- Pparg: (TS22, RNA in situ) PMID:14681479
- Ppat: (TS22, RNA in situ) PMID:14681479
- Ppcdc: (TS22, RNA in situ) PMID:14681479
- Ppm1f: (TS23, RNA in situ) PMID:21267068
- Ppox: (TS22, RNA in situ) PMID:14681479
- Ppp1r14a: (TS16, immunohistochemistry) PMID:19437030; (TS25, immunohistochemistry) PMID:19437030
- Ppp2ca: (TS22, RNA in situ) PMID:14681479
- Ppp2r1a: (TS22, RNA in situ) PMID:14681479
- Ppt1: (TS22, RNA in situ) PMID:14681479
- Prc1: (TS22, RNA in situ) PMID:14681479
- Prdm12: (TS22, RNA in situ) PMID:14681479
- Prdx1: (TS22, RNA in situ) PMID:14681479
- Prdx2: (TS22, RNA in situ) PMID:14681479
- Prdx3 (peroxiredoxin 3): (TS22, RNA in situ) PMID:14681479
- Prdx6: (TS22, RNA in situ) PMID:14681479
- Prdx6b: (TS22, RNA in situ) PMID:14681479
- Prickle1 (prickle planar cell polarity protein 1): (TS17, RNA in situ) PMID:16487141
- Prickle2: (TS20, RNA in situ) PMID:16487141; (TS17, RNA in situ) PMID:16487141
- Prim1: (TS22, RNA in situ) PMID:14681479
- Prim2: (TS22, RNA in situ) PMID:14681479
- Prkaca: (TS22, RNA in situ) PMID:14681479
- Prkacb: (TS22, RNA in situ) PMID:14681479
- Prkag1 (protein kinase, AMP-activated, gamma 1 non-catalytic subunit): (TS17, immunohistochemistry) PMID:22683324
- Prkag2 (protein kinase, AMP-activated, gamma 2 non-catalytic subunit): (TS22, RNA in situ) PMID:14681479
